Organism: Homo sapiens
Source: Probes & Drugs

Targets (25):
- LTK (leukocyte receptor tyrosine kinase): biochemical pActivity 8.57
- PDE4D (phosphodiesterase 4D): biochemical pActivity 4.8
- JAK2 (Janus kinase 2): biochemical pActivity 6.28
- SLC34A2 (solute carrier family 34 member 2): cellular pActivity 9.56
- FER (FER tyrosine kinase): biochemical pActivity 8.48
- STYK1 (STY kinase 1): inhibitor
- PTK2B (protein tyrosine kinase 2 beta): inhibitor; biochemical pActivity 7.85
- CD74 (CD74 molecule): cellular pActivity 9.58
- NTRK2 (neurotrophic receptor tyrosine kinase 2): inhibitor; biochemical pActivity 7.64
- FES (FES proto-oncogene, tyrosine kinase): inhibitor; biochemical pActivity 8.22
- ACHE (acetylcholinesterase (Yt blood group)): biochemical pActivity 5.75
- NR1I2 (nuclear receptor subfamily 1 group I member 2): biochemical pActivity 5.8
- ACVR1 (activin A receptor type 1): biochemical pActivity 7.54
- NTRK3 (neurotrophic receptor tyrosine kinase 3): inhibitor; biochemical pActivity 7.34
- EML4 (EMAP like 4): biochemical pActivity 7.68; cellular pActivity 8.05
- HTR2B (5-hydroxytryptamine receptor 2B): cellular pActivity 4.85
- ROS1 (ROS proto-oncogene 1, receptor tyrosine kinase): inhibitor; biochemical pActivity 11.3
- HTR1A (5-hydroxytryptamine receptor 1A): cellular pActivity 5.21
- ALK (ALK receptor tyrosine kinase): inhibitor; biochemical pActivity 9.15; cellular pActivity 8.05; drug target
- PTK2 (protein tyrosine kinase 2): inhibitor; biochemical pActivity 7.77
- NTRK1 (neurotrophic receptor tyrosine kinase 1): inhibitor; biochemical pActivity 7.62
- FRK (fyn related Src family tyrosine kinase): biochemical pActivity 7.28
- EGFR (epidermal growth factor receptor): biochemical pActivity 6.5
- TNK2 (tyrosine kinase non receptor 2): inhibitor; biochemical pActivity 7.77
- ADORA3 (adenosine A3 receptor): biochemical pActivity 5.92

Compound: LORLATINIB
